Organism: Mus musculus
Source: Rat Genome Database disease ontology annotations
Further genes annotated only to more specific terms: 15451
Evidence codes: EXP inferred from experiment; IAGP association of genotype and phenotype; IMP mutant phenotype; ISO sequence orthology

Genes annotated directly (328):
- Nat1: ISO from CTD PMID:11505221
- Ezh2: ISO from ClinVar PMID:21078963
- Pik3ca: ISO from ClinVar PMID:15016963
- Suz12: ISO from ClinVar PMID:35101336
- Csf2: IAGP PMID:21537082
- Pik3cb: ISO from ClinVar PMID:27147599
- Ercc4: ISO from ClinVar PMID:23623389
- Fat1: ISO from ClinVar PMID:25741868
- Stat6 (signal transducer and activator of transcription 6): ISO from ClinVar PMID:16213149
- Klhl14: ISO from ClinVar PMID:35101336
- Arid1a: ISO from ClinVar PMID:23097632
- Nos3: ISO from CTD PMID:18344980
- Rhoh (ras homolog family member H): ISO from ClinVar PMID:35101336
- Bap1 (Brca1 associated protein 1): ISO from ClinVar PMID:25741868
- Pik3cg: ISO from ClinVar PMID:33661099
- Id1: ISO from CTD PMID:16966095
- Cdkn2a: ISO from ClinVar PMID:10491434; ISO from CTD PMID:11544531
- Eif1ax: ISO from ClinVar PMID:30420357
- Mlh3: ISO from ClinVar PMID:35101336
- Cdkn1a: ISO from ClinVar PMID:35101336
- Kmt2c: ISO from ClinVar PMID:21853109
- Cd79b: ISO from ClinVar PMID:28619981
- Gata3: ISO from ClinVar PMID:23435732
- E2f1: ISO from CTD PMID:29464002
- Foxo1 (forkhead box O1): ISO from ClinVar PMID:29721381
- Cdkn2c: ISO from ClinVar PMID:35101336
- Igf1r: ISO from ClinVar PMID:35101336
- Bcl2: ISO from ClinVar PMID:29020630
- Mre11a: ISO from ClinVar PMID:10612394
- Adamts2: ISO from ClinVar PMID:25741868
- Xpo1: ISO from ClinVar PMID:27312238
- Myc: ISO from CTD PMID:11559025; ISO from ClinVar PMID:21163964
- Hck: ISO from CTD PMID:33617879
- Rad51b: ISO from ClinVar PMID:35101336
- Ppara: ISO from CTD PMID:17405874
- Plekhs1: ISO from CTD PMID:25261935
- Ccne1: ISO from ClinVar PMID:35101336
- Klf2: ISO from ClinVar PMID:25283840
- Actg1: ISO from ClinVar PMID:35101336
- Fancf: ISO from ClinVar PMID:17082180 | susceptibility, IMP PMID:21915857
- Atrx: ISO from ClinVar PMID:23249563
- Rad21: ISO from ClinVar PMID:35101336
- Spp1 (secreted phosphoprotein 1): ISO PMID:15776015
- B2m: ISO from ClinVar PMID:12958308
- Cd70: ISO from ClinVar PMID:35101336
- Sdha: ISO from ClinVar PMID:25741868
- Rnf43: ISO from ClinVar PMID:26350900
- Ext1: ISO from ClinVar PMID:25741868
- Tsc1: ISO from ClinVar PMID:10227394
- Ptpn6: ISO from ClinVar PMID:35101336
- Smo (smoothened, frizzled class receptor): ISO from ClinVar PMID:25759019
- Glmn (glomulin, FKBP associated protein): ISO from ClinVar PMID:25741868
- Lin28a: ISO from CTD PMID:19483683
- Palb2: ISO from ClinVar PMID:24141787
- Gna13: ISO from ClinVar PMID:35101336
- Notch3: ISO from ClinVar PMID:35101336
- Brca1: ISO from ClinVar PMID:12698193; ISO from CTD PMID:15520196
- Setd2: ISO from ClinVar PMID:24852293
- Kdm5c: ISO from ClinVar PMID:35101336
- Kcnh2: ISO from CTD PMID:24830940
- Tgfbr2: ISO from ClinVar PMID:15731757
- Tenm4: ISO from ClinVar PMID:35101336
- Ppp2r1a: ISO from ClinVar PMID:27485451
- Ret: ISO from ClinVar PMID:27496134
- H3f3b: ISO from ClinVar PMID:31515627
- Casp8: ISO from ClinVar PMID:15531912
- S1pr2: ISO from ClinVar PMID:35101336
- Arid2: ISO from ClinVar PMID:32071245
- Mga: ISO from ClinVar PMID:23039309
- Ltb: ISO from ClinVar PMID:35101336
- Max: ISO from ClinVar PMID:1730412
- Brip1: ISO from ClinVar PMID:17576681
- Abcc6: ISO from ClinVar PMID:10811882
- Esr1: ISO from ClinVar PMID:24055055
- Fgf16: ISO from ClinVar PMID:35101336
- Dnajc10: ISO from CTD PMID:17353921
- Ebf1: ISO from ClinVar PMID:19996307
- Osbpl10: ISO from ClinVar PMID:35101336
- Gnai2: ISO from ClinVar PMID:35101336
- Rictor: ISO from ClinVar PMID:35101336
- Tnfaip3: ISO from ClinVar PMID:19412164
- Lats1: ISO from ClinVar PMID:35101336
- Ptpn1: ISO from ClinVar PMID:35101336
- Dlc1: ISO from CTD PMID:21455586
- Kdr (kinase insert domain protein receptor): ISO from ClinVar PMID:25031014
- Bcl7a: ISO from ClinVar PMID:35101336
- Vhl: ISO from ClinVar PMID:10567493
- Rad52: ISO from ClinVar PMID:35101336
- Mlh1: ISO from ClinVar PMID:10495924; ISO from ClinVar PMID:14517962
- Cbfb: ISO from ClinVar PMID:23175372
- Kdm6a: ISO from ClinVar PMID:16199547; ISO from CTD PMID:19330029
- Asxl1: ISO from ClinVar PMID:20880116
- Foxa1: ISO from ClinVar PMID:32888433
- Cited2: ISO from CTD PMID:21660965
- Prkdc: ISO from ClinVar PMID:35101336
- Bcor: ISO from ClinVar PMID:35101336
- Fbxw7: ISO from ClinVar PMID:27247421
- Rb1: ISO from ClinVar PMID:10486322
- Birc3: ISO from ClinVar PMID:17692804
- Rbm10: ISO from ClinVar PMID:26853560
- Glp1r: ISO from CTD PMID:23471186
- Eed: ISO from ClinVar PMID:24457600
- Akt1: ISO from ClinVar PMID:17611497
- Irf8: ISO from ClinVar PMID:35101336
- Etv6: ISO from ClinVar PMID:22162831
- Ercc2: ISO from ClinVar PMID:24728327
- Setd1b: ISO from ClinVar PMID:35101336
- Ppt1: ISO from CTD PMID:30442709
- Wrap53: ISO from ClinVar PMID:25741868
- Pbrm1: ISO from ClinVar PMID:28082722
- Cdkn1b: ISO from ClinVar PMID:35101336
- Nqo1: ISO from CTD PMID:8375015
- Btg1: ISO from ClinVar PMID:35101336
- Nras: ISO from ClinVar PMID:10821536
- Egr2: ISO from ClinVar PMID:28492532
- Lztr1: ISO from ClinVar PMID:23917401
- Ep300: ISO from ClinVar PMID:28970362
- Akt2: ISO from ClinVar PMID:35101336
- Nceh1: ISO from CTD PMID:32171938
- Bcorl1: ISO from ClinVar PMID:35101336
- Nbn: ISO from ClinVar PMID:35101336
- Pdgfrb (platelet derived growth factor receptor, beta polypeptide): ISO from ClinVar PMID:35101336
- Ptpn11: ISO from ClinVar PMID:11704759
- Sod2: IMP PMID:14679299; ISO from CTD PMID:11165872
- Jak3: ISO from ClinVar PMID:25741868
- Actb: ISO from ClinVar PMID:35101336
- Msh3: ISO from ClinVar PMID:25741868
- Msh2: ISO from ClinVar PMID:17531815
- Brca2: ISO from ClinVar PMID:14647210
- Map2k1: ISO from ClinVar PMID:18632602
- Klhl6: ISO from ClinVar PMID:35101336
- Rad54l (RAD54 like (S. cerevisiae)): ISO PMID:10362365
- Abcb1a: ISO from CTD PMID:22269388
- Men1: ISO from ClinVar PMID:16951149
- Tmsb4x: ISO from ClinVar PMID:35101336
- Erbb2: ISO from ClinVar PMID:12798140
- Ltf: ISO from CTD PMID:16640825
- Kmt2b: ISO from ClinVar PMID:35101336
- Il18 (interleukin 18): ISO from CTD PMID:21273262
- Irs4: ISO from ClinVar PMID:35101336
- Card11: ISO from ClinVar PMID:1832341
- Nf2: ISO from ClinVar PMID:16199547
- Yy1: ISO from CTD PMID:22467534
- Nfkbia (nuclear factor of kappa light polypeptide gene enhancer in B cells inhibitor, alpha): ISO from ClinVar PMID:27647909
- Ntrk1: ISO from ClinVar PMID:26546295
- a: EXP from CTD PMID:1473152
- Sox9: ISO from ClinVar PMID:10446171
- Mecom: ISO from ClinVar PMID:25741868
- H3c2: ISO from ClinVar PMID:22286216
- Kras: ISO from CTD PMID:10673434; ISO from ClinVar PMID:11668624
- Ifng: IAGP PMID:21537082
- Vegfa: ISO from CTD PMID:18494554
- Mapk1: ISO from ClinVar PMID:16273204
- Epha3: ISO from ClinVar PMID:35101336
- Smarca4: ISO from ClinVar PMID:29323272
- Rara: ISO from ClinVar PMID:35101336
- Fanci: ISO from ClinVar PMID:35101336
- Ptgs2: ISO from CTD PMID:20155627
- Sst (somatostatin): ISO from CTD PMID:21692635
- Pms2: ISO from ClinVar PMID:12697830
- Myh8: ISO PMID:15282353
- Ccnd1: ISO from ClinVar PMID:27713153
- Fgfr2: ISO from ClinVar PMID:10067911
- Erbb3: ISO from ClinVar PMID:23680147
- Skp2: ISO from CTD PMID:18451165
- Axin2 (axin 2): ISO from ClinVar PMID:25741868
- Pparg: ISO from ClinVar PMID:30651555
- Epha2: ISO from CTD PMID:21479221
- Fas: ISO from ClinVar PMID:19118384
- Stat5b (signal transducer and activator of transcription 5B): ISO from ClinVar PMID:24573384
- Pdgfra: ISO from ClinVar PMID:15928335
- Msln: ISO from CTD PMID:23277285
- Wdr74: ISO from CTD PMID:25261935
- Hsf1: ISO from CTD PMID:22885793
- Idh2: ISO from ClinVar PMID:19228619
- Fat4: ISO from ClinVar PMID:35101336
- Myd88: ISO from ClinVar PMID:35101336
- Vdr: ISO from CTD PMID:10389917
- Ccnd3: ISO from ClinVar PMID:22885699
- Map2k4: ISO from ClinVar PMID:35101336
- Ptch1: ISO from ClinVar PMID:16301862
- Msh6: ISO from ClinVar PMID:24033266
- Setd5: ISO from ClinVar PMID:35101336
- Kmt2d: ISO from ClinVar PMID:25741868
- Lcn2: ISO from CTD PMID:17114340
- Tnfrsf10b: ISO from CTD PMID:19652058
- Fgf21: ISO from ClinVar PMID:35101336
- Il3: IAGP PMID:21537082
- Vav1: ISO from ClinVar PMID:35101336
- Tfpi: ISO PMID:11864704
- Nacc1: ISO from CTD PMID:31101655
- Pot1a: ISO from ClinVar PMID:24686849
- Arid1b: ISO from ClinVar PMID:25741868
- Dkc1 (dyskeratosis congenita 1, dyskerin): IMP PMID:12522253
- Gna11: ISO from ClinVar PMID:35101336
- Inpp4a: ISO from ClinVar PMID:35101336
- Marveld1: ISO from CTD PMID:31205918
- Zfhx3: ISO from ClinVar PMID:35101336
- Amer1: ISO from ClinVar PMID:19079258
- Bmpr1a: ISO from ClinVar PMID:11536076
- Tsc2: ISO from ClinVar PMID:10735580
- Rev3l: ISO from ClinVar PMID:29307819
- Dnmt3a: ISO from ClinVar PMID:23849776
- Il7r: ISO from ClinVar PMID:21536738
- Ino80: ISO from ClinVar PMID:35101336
- Stat3: ISO from ClinVar PMID:22591296
- Smad4: ISO from ClinVar PMID:10441006
- Egfr: ISO from ClinVar PMID:15118073
- Ikzf1: ISO from ClinVar PMID:31057532
- Trpv1: ISO from CTD PMID:21349818
- Pim1: ISO from ClinVar PMID:35101336
- Grin2a: ISO from ClinVar PMID:23933819
- Ar (androgen receptor): ISO from ClinVar PMID:1430233
- Rac1 (Rac family small GTPase 1): ISO from ClinVar PMID:25056119
- Fgfr3: ISO from ClinVar PMID:11157491
- Crebbp: ISO from ClinVar PMID:21390126
- Gpx3: ISO from CTD PMID:21684681
- Hgf: ISO from ClinVar PMID:35101336
- Ranbp2: ISO from ClinVar PMID:35101336
- Sf3b1: ISO from ClinVar PMID:23313955
- Ptprt: ISO from ClinVar PMID:35101336
- Ros1: ISO from ClinVar PMID:35101336
- Lyn: ISO from ClinVar PMID:35101336
- Dtx1: ISO from ClinVar PMID:25171927
- Rhoa: ISO from ClinVar PMID:24413737
- Smarca1: ISO from ClinVar PMID:35101336
- Ercc1: ISO from CTD PMID:23203453
- Arhgap45: ISO from CTD PMID:19096014
- Bcl10: ISO from ClinVar PMID:35101336
- U2af1: ISO from ClinVar PMID:25267526
- Gstt1: ISO from CTD PMID:25325283
- Zeb2: ISO from ClinVar PMID:35101336
- Mtor: ISO from ClinVar PMID:24631838
- Birc6: ISO from CTD PMID:18239605
- Gm57540: ISO from CTD PMID:26595770
- Fancc: ISO from ClinVar PMID:35101336
- Gsto1: ISO from CTD PMID:21899313
- Tbx3: ISO from ClinVar PMID:35101336
- Apc: ISO from ClinVar PMID:10077047
- Flcn: ISO from ClinVar PMID:12204536
- Pdia3: ISO from CTD PMID:17353921
- Btk: ISO from ClinVar PMID:35101336
- Dnmt1: ISO from ClinVar PMID:35101336
- Il2: ISO from CTD PMID:12579325
- Flt4: ISO from ClinVar PMID:35101336
- Csf1r: ISO from CTD PMID:1390197
- Ntrk2: ISO from ClinVar PMID:35101336
- Ercc3: ISO from ClinVar PMID:16947863
- Smad2: ISO from ClinVar PMID:23139211
- Gpr55: ISO from CTD PMID:27423937
- Chek2: ISO from ClinVar PMID:10617473
- Traf2: ISO from ClinVar PMID:35101336
- Ddx3x: ISO from ClinVar PMID:25382417
- Braf: ISO from ClinVar PMID:12068308
- Fgfr4: ISO from ClinVar PMID:19809159
- Cdk12: ISO from ClinVar PMID:25712099
- Ahr: ISO from CTD PMID:22037238
- Hmga2: ISO from CTD PMID:18413806
- Socs1: ISO from ClinVar PMID:19734449
- Mir129-2: ISO from CTD PMID:29212414
- Tbl1xr1: ISO from ClinVar PMID:35101336
- Pcm1: ISO from ClinVar PMID:35101336
- Ntrk3: ISO from ClinVar PMID:35101336
- Spop: ISO from ClinVar PMID:23559371
- Snrpb2: ISO PMID:18519667
- Atr: ISO from ClinVar PMID:35101336
- Btg2: ISO from ClinVar PMID:35101336
- Slc5a5: ISO from CTD PMID:15522214
- Alk: ISO from ClinVar PMID:21838707
- Tert: ISO from ClinVar PMID:23348503; ISO from CTD PMID:25261935
- Kit: ISO from ClinVar PMID:23020152
- Id3: ISO from ClinVar PMID:22885699
- Cic (capicua transcriptional repressor): ISO from ClinVar PMID:21817013
- Fancl: ISO from ClinVar PMID:35101336
- Mdm2: ISO from ClinVar PMID:16199547
- Atf2 (activating transcription factor 2): ISO from CTD PMID:23591579
- Gata2: ISO from ClinVar PMID:27389056
- Dicer1: ISO from ClinVar PMID:17923214
- Top1: ISO from CTD PMID:11598410
- Lrp1b: ISO from ClinVar PMID:31164891
- Prex2: ISO from ClinVar PMID:22622578
- Ctnnb1: ISO from ClinVar PMID:10213482
- Rad50: ISO from ClinVar PMID:35101336
- Tgfbr1: ISO from ClinVar PMID:16199547
- Tnfrsf14: ISO from ClinVar PMID:35101336
- Akr1b10: ISO from CTD PMID:17329238
- Notch1: ISO from ClinVar PMID:11003647
- Rad17: ISO from ClinVar PMID:35101336
- Pold1 (polymerase (DNA directed), delta 1, catalytic subunit): ISO from ClinVar PMID:25741868
- Ctcf: ISO from ClinVar PMID:35101336
- Stag2: ISO from ClinVar PMID:21852505
- Stk11: ISO from ClinVar PMID:15188174
- Nrg1: ISO from ClinVar PMID:35101336
- Pole: ISO from ClinVar PMID:25741868
- Samhd1: ISO from ClinVar PMID:34976810
- Nfe2l2: ISO from ClinVar PMID:18757741
- Rad51c: ISO from ClinVar PMID:35101336
- Pten: ISO from ClinVar PMID:10232405
- Atm: ISO from ClinVar PMID:16603769; ISO from CTD PMID:21177254; ISO PMID:27895165; 1 more
- Cdh1 (cadherin 1): ISO from ClinVar PMID:10037790
- Spen: ISO from ClinVar PMID:25741868
- Notch2: ISO from ClinVar PMID:15897231
- Trp53: ISO from ClinVar PMID:10089074; ISO from ClinVar PMID:10411893; ISO from ClinVar PMID:30630526 | onset, ISO PMID:22917926
- Keap1: ISO from ClinVar PMID:17020408
- Nf1: ISO from ClinVar PMID:10678181
- Hnf1a: ISO from ClinVar PMID:12574234
- Enox2: ISO from CTD PMID:20518072
- Capn1: ISO from CTD PMID:19266085
- Cat: ISO from CTD PMID:21854796
- Ptprd: ISO from ClinVar PMID:19478061
- Prdm1: ISO from ClinVar PMID:35101336
- Il1b: ISO from CTD PMID:22467534
- Gnaq: ISO from ClinVar PMID:23656586
- Gnas (GNAS complex locus): ISO from ClinVar PMID:35101336
- Idh1: ISO from ClinVar PMID:19228619
- Plaur (plasminogen activator, urokinase receptor): ISO PMID:14595671; ISO from CTD PMID:22261521
- Fasn: ISO from CTD PMID:20373869
- Xbp1: ISO from ClinVar PMID:35101336
- Smad3: ISO from ClinVar PMID:16828225
- Ptprs (protein tyrosine phosphatase receptor type S): ISO from ClinVar PMID:35101336
- Nfkbie: ISO from ClinVar PMID:35101336
- Ocln: ISO from CTD PMID:16982755
- Pik3r1: ISO from ClinVar PMID:17932254
- Dis3: ISO from ClinVar PMID:20531386
- Bard1: ISO from ClinVar PMID:20077502
- Lin28b: ISO from CTD PMID:19483683
- Srf: ISO from CTD PMID:17116645
- Axin1: ISO from ClinVar PMID:35101336

Disease: disease of cellular proliferation
A disease that is characterized by abnormally rapid cell division.
Identifier: DOID:14566
Synonyms: cell process disease; malignancies; malignancy; neoplasia; neoplasias; neoplasm
Parent terms: is a disease
Child terms with annotated genes: pre-malignant neoplasm (311); benign neoplasm (12099); X-linked immunodeficiency with magnesium defect, Epstein-Barr virus infection, and neoplasia (1); cancer (15576); Radiation-Induced Neoplasms (2); Multiple Primary Neoplasms (32); Tumor Predisposition Syndrome (7); Neoplasms by Histologic Type (15147); Experimental Neoplasms (532); Cutaneous Telangiectasia and Cancer Syndrome, Familial (1); Neoplasms by Site (15628); Neoplasms, Second Primary (7); Hereditary Neoplastic Syndromes (610); Neoplastic Pregnancy Complications (18); Paraneoplastic Syndromes (28); Cysts (325); Neoplasms, Hormone-Dependent (3); Neoplastic Processes (755)
